positive regulation of developmental growth
Sus scrofa, Gene Ontology annotations

Any process that activates, maintains or increases the rate of developmental growth.

Identifier: GO:0048639
Synonyms: up regulation of developmental growth; up-regulation of developmental growth; upregulation of developmental growth
Parent terms: is a positive regulation of growth; is a regulation of developmental growth; is a positive regulation of developmental process
Regulates: positively regulates developmental growth
Child terms with annotated genes: positive regulation of multicellular organism growth (9); positive regulation of skeletal muscle tissue regeneration (3); positive regulation of axon extension (15); positive regulation of organ growth (13); positive regulation of skeletal muscle tissue growth (2); positive regulation of collateral sprouting (2); positive regulation of chondrocyte hypertrophy (1); positive regulation of dendrite extension (11); positive regulation of antral ovarian follicle growth (1)
Aspect: biological process
Evidence codes: IEA electronic annotation

Genes annotated directly (1):
- LEP (leptin): involved in, IEA

Further genes annotated to more specific terms (56):
JUP, ERBB4, YAP1, NEDD4L, SYT1, MEF2C, PROX1, DSCAM, GOLGA4, ZFYVE27, NRP1, WT1, MYOD1, PPARD, VIM, STAT5B, SMAD7, SYT3, BMP10, CDH2, DLL1, ISLR2, TBX20, STAT5A, CAPN3,
ACACB, SMO, ISLR, NOTCH1, SYT2, MUL1, MAP3K13, PLS1, EFNA5, PPIB, SEMA4D, ZFPM2, EDN1, EZR, TWF2, PLAA, GHRHR, SEMA7A, NTN1, VIL1, SYT4, CPNE9, ACTN3, RIMS1, CPNE6,
ZP3, RASAL1, PIM1, GHSR, VEGFA, POU4F2
